Gene list: Chronic Idiopathic Neutropenia
Species: Homo sapiens
Database: Harmonizome dataset DisGeNET Gene-Disease Associations
Description: disease cluster belonging to disease group hematological (Genetic Association Database)
Link: https://www.disgenet.org/browser/0/1/0/C2267231
Set type: disease
Association: gene-disease associations curated from genetic association studies
Measurement: genetic association by data aggregation from genome-wide association and other genetic association studies

Genes (10):
- CSF3 (colony stimulating factor 3)
- CSF3R (colony stimulating factor 3 receptor)
- EPOR (erythropoietin receptor)
- GFI1 (growth factor independent 1 transcriptional repressor)
- HMGB1 (high mobility group box 1)
- IL10 (interleukin 10)
- TET2 (tet methylcytosine dioxygenase 2)
- TGFB1 (transforming growth factor beta 1)
- TLR4 (toll like receptor 4)
- TNF (tumor necrosis factor)
